Organism: Mus musculus
Source: miEAA, miRTarBase mature

microRNAs (2):
- mmu-miR-124-3p
- mmu-miR-181a-5p

microRNA set: 2022-09-06 00:00:00
